GO0045906 negative regulation of vasoconstriction
Mus musculus, miEAA, miRWalk GO mature

microRNAs (7):
mmu-miR-370-3p mmu-miR-124-3p mmu-miR-125b-5p mmu-miR-15a-5p mmu-miR-758-3p mmu-miR-1a-3p mmu-miR-375-3p
